positive regulation of apoptotic process in bone marrow cell
Homo sapiens, Gene Ontology annotations

Any process that activates or increases the frequency, rate or extent of cell death by apoptotic process in the bone marrow.

Identifier: GO:0120132
Synonyms: positive regulation of apoptotic process in bone marrow; positive regulation of bone marrow cell apoptosis; positive regulation of bone marrow cell programmed cell death by apoptosis; positive regulation of killing of bone marrow cells; positive regulation of programmed cell death of bone marrow cells by apoptosis; positive regulation of programmed cell death, bone marrow cells
Parent terms: is a positive regulation of apoptotic process; is a regulation of apoptotic process in bone marrow cell
Regulates: positively regulates apoptotic process in bone marrow cell
Aspect: biological process
Evidence codes: ISS sequence or structural similarity

Genes annotated directly (1):
- MIR146A (microRNA 146a): involved in, ISS (occurs in adult endothelial progenitor cell)
